Organism: Homo sapiens
Source: Harmonizome dataset PFOCR Pathway Figure Associations 2024
Set type: pathway
Association: protein-pathway associations extracted from figures in published literature
Measurement: association by literature curation

Genes (9):
APOE, BACE1, CALHM1, CLU, CR1, DNMBP, PICALM, PSEN1, SORL1

Gene list: PMC2875058__F2
Several disease pathways involved in AD pathogenesis (Pathway Figure Optical Character Recognition, )
Study: PMC2875058
Link: https://pfocr.wikipathways.org/figures/PMC2875058__F2.html
